Organism: Homo sapiens
Source: Enrichr library huMAP
Set type: proteins that physically interact with the named protein or belong to its complex
Resource: http://proteincomplexes.org/

Genes (92):
- TSR1 (TSR1 ribosome maturation factor)
- RPL17 (ribosomal protein L17)
- CHLSN (cholesin)
- DHX57 (DExH-box helicase 57)
- BOP1 (BOP1 ribosomal biogenesis factor)
- PABPC4 (poly(A) binding protein cytoplasmic 4)
- FTSJ3 (FtsJ RNA 2'-O-methyltransferase 3)
- RSL1D1 (ribosomal L1 domain containing 1)
- GNL3 (G protein nucleolar 3)
- NOP56 (NOP56 ribonucleoprotein)
- MPHOSPH10 (M-phase phosphoprotein 10)
- DDX47 (DEAD-box helicase 47)
- RPS13 (ribosomal protein S13)
- HERC5 (HECT and RLD domain containing E3 ubiquitin protein ligase 5)
- NOL12 (nucleolar protein 12)
- MOV10 (Mov10 RNA helicase)
- RPS17 (ribosomal protein S17)
- NOC3L (NOC3 like DNA replication regulator)
- DHX30 (DExH-box helicase 30)
- TTF1 (transcription termination factor 1)
- NIFK (nucleolar protein interacting with the FHA domain of MKI67)
- TENT4B (terminal nucleotidyltransferase 4B)
- NKRF (NFKB repressing factor)
- FYTTD1 (forty-two-three domain containing 1)
- IGF2BP3 (insulin like growth factor 2 mRNA binding protein 3)
- DDX56 (DEAD-box helicase 56)
- RRP9 (ribosomal RNA processing 9, U3 small nucleolar RNA binding protein)
- XRN2 (5'-3' exoribonuclease 2)
- NSA2 (NSA2 ribosome biogenesis factor)
- MYBBP1A (MYB binding protein 1a)
- STAU2 (staufen double-stranded RNA binding protein 2)
- CCDC137 (coiled-coil domain containing 137)
- RPL36A (ribosomal protein L36a)
- LYAR (Ly1 antibody reactive)
- UPF1 (UPF1 RNA helicase and ATPase)
- RPL15 (ribosomal protein L15)
- RPL7L1 (ribosomal protein L7 like 1)
- RBM28 (RNA binding motif protein 28)
- RBM19 (RNA binding motif protein 19)
- GAR1 (GAR1 ribonucleoprotein)
- LIN28B (lin-28 RNA binding posttranscriptional regulator B)
- MRPS22 (mitochondrial ribosomal protein S22)
- LARP1 (La ribonucleoprotein 1, translational regulator)
- RPL26L1 (ribosomal protein L26 like 1)
- GLYR1 (glyoxylate reductase 1 homolog)
- ZNF22 (zinc finger protein 22)
- RRP8 (ribosomal RNA processing 8)
- RPS24 (ribosomal protein S24)
- EBNA1BP2 (EBNA1 binding protein 2)
- GTPBP4 (GTP binding protein 4)
- NIP7 (nucleolar pre-rRNA processing protein NIP7)
- MRTO4 (MRT4 homolog, ribosome maturation factor)
- NOP16 (NOP16 nucleolar protein)
- YTHDC2 (YTH N6-methyladenosine RNA binding protein C2)
- BRIX1 (biogenesis of ribosomes BRX1)
- PURA (purine rich element binding protein A)
- RPS5 (ribosomal protein S5)
- RPF2 (ribosome production factor 2 homolog)
- ZNF512 (zinc finger protein 512)
- LARP7 (La ribonucleoprotein 7, transcriptional regulator)
- RBM34 (RNA binding motif protein 34)
- RPL26 (ribosomal protein L26)
- RRP1B (ribosomal RNA processing 1B)
- KRI1 (KRI1 homolog)
- GZF1 (GDNF inducible zinc finger protein 1)
- SRP72 (signal recognition particle 72)
- NOP53 (NOP53 ribosome biogenesis factor)
- ZC3HAV1 (zinc finger CCCH-type containing, antiviral 1)
- BMS1 (BMS1 ribosome biogenesis factor)
- POP1 (POP1 ribonuclease P/MRP subunit)
- ZC3H8 (zinc finger CCCH-type containing 8)
- ZCCHC3 (zinc finger CCHC-type containing 3)
- ZNF771 (zinc finger protein 771)
- DDX21 (DExD-box helicase 21)
- DDX31 (DEAD-box helicase 31)
- IMP4 (IMP U3 small nucleolar ribonucleoprotein 4)
- ZCCHC9 (zinc finger CCHC-type containing 9)
- RRS1 (regulator of ribosome synthesis 1)
- DDX24 (DEAD-box helicase 24)
- REXO4 (RNA exonuclease 4)
- DDX18 (DEAD-box helicase 18)
- LLPH (LLP homolog, long-term synaptic facilitation factor)
- DDX27 (DEAD-box helicase 27)
- ZNF770 (zinc finger protein 770)
- MRPS26 (mitochondrial ribosomal protein S26)
- NSD2 (nuclear receptor binding SET domain protein 2)
- SURF6 (surfeit 6)
- IMP3 (IMP U3 small nucleolar ribonucleoprotein 3)
- DKC1 (dyskerin pseudouridine synthase 1)
- ZNF629 (zinc finger protein 629)
- PES1 (pescadillo ribosomal biogenesis factor 1)
- CCDC86 (coiled-coil domain containing 86)

Gene list: GNL2
